# Fabry disease

Organism: Homo sapiens
Source: Alliance of Genome Resources disease annotations
Evidence codes: IAGP association of genotype and phenotype; IDA direct assay; IEA electronic annotation

A sphingolipidosis that is characterized by the buildup of globotriaosylceramide in the body's cells and has material basis in X-linked inherited mutations in the GLA gene, encoding alpha-galactosidase A, on chromosome Xq22.

Associated genes (6):
- IL1A (interleukin 1 alpha): implicated, IAGP PMID:17353161
- NAGA (alpha-N-acetylgalactosaminidase): implicated via orthology, IEA based on gana-1 (Cel)
- VDR (vitamin D receptor): implicated, IAGP PMID:18278558
- ACE (angiotensin I converting enzyme): implicated, IDA PMID:20941593
- AGT (angiotensinogen): implicated, IAGP PMID:24020479
- GLA (galactosidase alpha): implicated, IAGP PMID:2539398; IAGP | implicated via orthology, IEA based on Gla (Mmu), Gla (Rno), gana-1 (Cel), gla (Dre)

Identifier: DOID:14499
Synonyms: alpha galactosidase A deficiency; alpha galactosidase A deficiency disease; alpha galactosidase deficiency; Anderson-Fabry disease; angiokeratoma corporis diffusum; angiokeratoma diffuse
Parent terms: is a X-linked monogenic disease; is a brain small vessel disease; is a sphingolipidosis
